# malate-aspartate shuttle

Organism: Schizosaccharomyces pombe
Source: Gene Ontology annotations
Aspect: biological process
Evidence codes: IBA biological aspect of ancestor; IC inferred by curator; IEA electronic annotation

The process of transferring reducing equivalents from NADH in the cytosol to the mitochondria via malate. Cytosolic aspartate aminotransferase converts aspartate to oxaloacetate, and cytosolic malate dehydrogenase uses NADH to convert oxaloacetate to malate in the cytosol; the malate-alpha-ketoglutarate carrier then transports the malate into the mitochondria where mitochondrial malate dehydrogenase uses NAD to convert malate back to oxaloacetate; the electrons on the reduced NADH are then available for use in the electron transport chain; mitochondrial aspartate aminotransferase converts oxaloacetate to aspartate, and the glutamate-aspartate carrier transports the aspartate back to the cytosol to complete the cycle.

Genes annotated directly (4):
- caa1 (aspartate aminotransferase): involved in, IC; IEA
- odc1 (2-oxoadipate/2-oxoglutarate transporter): involved in, IBA
- maa1 (aspartate aminotransferase Maa1): involved in, IC; IEA
- mdh1 (malate dehydrogenase): involved in, IC

Identifier: GO:0043490
Synonyms: malate aspartate shuttle; malate/aspartate shuttle; malate:aspartate shuttle
Parent terms: is a NAD+ metabolic process
